# Immune Cell, Skin

Organism: Mus musculus
Source: CellMarker 2.0
Tissue: Skin
Condition: normal

Marker genes (2):
- Lyz2 (lysozyme 2): experiment (PMID 32990218)
- Ptprc (protein tyrosine phosphatase receptor type C): experiment (PMID 32990218)

Cell Ontology: CL:0000738
Papers: Lef19 expression in fibroblasts maintains developmental potential in adult skin to regenerate wounds. eLife 2020 (PMID 32990218)
